HMX2 (H6 family homeobox 2)
Homo sapiens, ChEA3 tissue library, breast

Content: genes co-expressed with the factor in samples of this tissue

Co-expressed genes (300):
IGKV2D-30, IGLV4-3, IGHV3-71, OR5H7P, IL13, OR5H6, RP11-471J7.1, IGKV2-30, AC141272.1, CCL1, OR5H2, AC005229.5, AC004920.2, PRR18, RP11-512N21.1, OR5H8, OR5K3, RPL30P2, COX7CP1, AC018634.9, HINT1P2, RP11-77P16.1, TBCAP1, RP11-451J24.1, CTD-2533K21.1,
CD80, AC092573.2, CCL22, SNRPGP8, RABEPKP1, HMX3, BHLHE22, SLC10A4, NDUFS8, CTD-2620I22.2, NENFP2, GPR45, HROB, DUSP26, RP11-384B12.2, CACYBPP1, DNAJC19P9, RP11-468N14.6, RP11-40H19.1, RPS15AP7, OR2S2, AMELY, RP11-235D19.4, PTTG2, RP11-147B8.1,
MIPEPP2, C11orf42, OR5D3, MTND6P1, AC008173.1, RP11-703P11.1, RNF157, OR4S2, ATG3P1, PIGPP2, OR10AB1P, OR4C50P, RPS15AP25, RP1-127L4.10, OR7G15P, GAPDHP34, RPA2P2, CIMIP7, OR10J1, OR4C2P, OR13C7, RP11-432M8.1, PRSS58, OR1L6, RCVRN,
RP11-548K12.12, MIX23P2, OR2T34, OR9M1P, OR52H2P, OR2AT2P, SLCO3A1, RP11-265B8.5, RPS23P1, CTD-2533K21.3, FDPSP6, UBQLN3, SIGLEC7, RP11-30P21.2, USF2, OR2AM1P, OR2M7, TPM3P3, RP11-632K21.3, MTCO2P6, KCNJ18, OR4D2, HSPD1P14, GPR6, IGLV8OR8-1,
RP11-558F24.2, CCDC70, RP11-308N19.5, RP11-125H8.1, OR7G3, RP11-611O2.2, SOX30, MT1JP, RIOK3P1, LHX5, C16orf90, OR4D1, COX6CP2, OR8T1P, RP11-494M8.1, OR11H4, RBM17P3, BMS1P21, RP11-548K12.13, RP11-347C18.1, TSKS, ABHD17AP4, GGT7, OR7E148P, OR52Z1,
KLRF2, CFAP65, AP004289.2, OR10J8P, FSHB, OR10J3, RTL1, RP5-837J1.1, AC006026.9, RP11-747I9.1, OR2F1, FOXB2, RBM22P12, CAMKV, BTF3P11, OR3A1, HK2P1, CCL15, RP11-456N14.6, OR4D7P, KCTD8, ENO4, RPS4XP10, RP11-560I19.2, RP1-142F18.2,
RP11-735A19.2, ALDOAP1, NAB2, EEF1A1P32, OR1J1, CCDC60, TAAR8, RPLP1P11, OR52N4, DLG4, RP11-600G3.1, FAM27E3, NRXN1, MRPS11P1, RP11-672L10.5, CYP26A1, GJA8, FCF1P4, SSU72L6, KB-1205A7.1, OR7C2, RP11-368M16.10, OR2D2, DUX4L4, RP4-580O19.2,
C22orf31, IFITM5, CTD-2613O8.1, OR7A3P, CACNA1I, SIGLEC17P, BRD7P2, CTD-2290P7.1, AC108938.5, ASIC5, KCNG2, NPM1P10, RPSAP44, RP11-178D12.2, CTD-2270N23.1, KDM4E, RP11-452K12.6, SLC16A6P1, FTH1P5, HNRNPCP3, CNGA2, ZNF736P9Y, NYAP1, RPL7P34, PGAM2,
C1QL4, TRIM71, DLL3, RP1-146I3.1, GTF3AP1, CTNND2, RP11-307I14.2, SYT2, ULBP3, RPL7AP6, ARMC12, EEF1A1P33, PGAM1P5, AP1B1P1, RP11-306K13.1, PITPNM2, KLF7, RP4-803A2.1, RAP1BP1, KLF7P1, SPRR2B, CTD-2054N24.1, NDFIP1P1, RP11-69L16.5, AC115115.4,
RP11-173G21.1, NPM1P17, RPS15AP9, OR8C1P, FAM186B, PRKACG, ADRA1A, EBI3, OR52U1P, OR52K3P, RP11-52I18.1, NAP1L5, HNRNPCP7, R3HDM2P2, RP4-576H24.4, VEZF1P1, EEF1A1P27, OR10J2P, RP11-6L6.2, KCNS2, ACOD1, FEV, CH507-210P18.3, ARMH4, KCNQ4,
RP11-249L12.1, TTC9B, OR52E6, SERTM1, MAP2K4P1, LSM7, AAAS, AC104076.2, TRPM3, RP3-507I15.1, RP6-29D12.3, RP11-804M7.2, OR51D1, ISL2, TRAV13-2, SPATC1, RHOH, ZCCHC3, RP11-215P8.1, IGF2BP1, SAP18P2, RP11-341A11.3, RP11-358N4.3, RPS16P9, CRYBA1,
OR52E8, GAPDHP51, MTCO1P31, LRFN1, OR2AT1P, ONECUT2, FEZF1, WRAP53, SPRR2F, COX6CP10, MT1M, NDUFA5P6, RP11-973N13.2, PABPC1L2A, TM6SF2, OR2T3, OR2T6, AKAP3, MTCO1P6, FRZB, IGHV1OR15-9, KLF16, CLLU1-AS1, CD2BP2, AC092569.2
